Organism: Homo sapiens
Source: Probes & Drugs

Targets (16):
- TUBB3 (tubulin beta 3 class III): cellular pActivity 5.7
- TUBB8 (tubulin beta 8 class VIII): cellular pActivity 5.7
- TUBA4A (tubulin alpha 4a): cellular pActivity 5.7
- TUBB2B (tubulin beta 2B class IIb): cellular pActivity 5.7
- LEF: biochemical pActivity 5.6
- TUBB (tubulin beta class I): cellular pActivity 5.7
- TUBA1B (tubulin alpha 1b): cellular pActivity 5.7
- TUBA1C (tubulin alpha 1c): cellular pActivity 5.7
- TUBA1A (tubulin alpha 1a): cellular pActivity 5.7
- TUBB1 (tubulin beta 1 class VI): cellular pActivity 5.7
- TUBB4B (tubulin beta 4B class IVb): cellular pActivity 5.7
- TUBB4A (tubulin beta 4A class IVa): cellular pActivity 5.7
- TUBB6 (tubulin beta 6 class V): cellular pActivity 5.7
- TUBA3E (tubulin alpha 3e): cellular pActivity 5.7
- TUBB2A (tubulin beta 2A class IIa): cellular pActivity 5.7
- TUBA3C (tubulin alpha 3c): cellular pActivity 5.7

Compound: PD219823
